Set: GOBP_POSITIVE_REGULATION_OF_EXTRACELLULAR_MATRIX_ASSEMBLY
Species: Homo sapiens
Database: MSigDB 2026.2.Hs, GO biological process
Description: positive regulation of extracellular matrix assembly
Exact source: GO:1901203

Members (10):
AGT EMILIN1 MIR27B NDRG4 POPDC1 RGCC SMAD3 SMAD4 TGFB1 TGFBR1
